Organism: Homo sapiens
Source: Harmonizome dataset NURSA Protein Complexes
Set type: protein complex
Association: protein-protein complex associations by identification of protein in complex recovered using IP-MS
Measurement: protein complex by immuno-precipitation followed by mass spectrometry

Genes (149):
ACTB, ACTL6A, AHNAK, ALYREF, API5, ARHGAP17, BMAL1, C4A, CCAR2, CCT2, CCT3, CCT4, CCT5, CCT8, CDC5L, CIZ1, CLOCK, CLTC, COG5, CRYL1, CSTA, CTNND1, DCD, DDX39A, DDX3Y,
DDX5, DIAPH3, DSP, DYNC1H1, EEF1A1, EEF1B2, EFTUD2, EIF4A1, ELOA, EPRS1, EXOSC10, EXOSC2, EXOSC9, FHL3, FLNA, FUBP1, GAR1, GATAD2B, GTF2I, GTF2IRD1, GTF3C3, H2BC3, H4C1, HCFC1, HDAC1,
HNRNPAB, HNRNPK, HNRNPM, HNRNPU, HSP90AA1, HSP90AB1, HSPA1A, HSPA1L, HSPA4, HSPA5, HSPA6, HSPA8, HSPB1, INTS1, KARS1, KBTBD6, KDM1A, KHDRBS1, KIDINS220, KIF23, LARS1, LMNA, MAD1L1, MAP1S, MARS1,
MDC1, MKI67, MTA2, MTREX, MYH9, MYL12B, MYL6, NAT10, NDRG1, NONO, NUCLEOLIN, NUMA1, PARP1, PBRM1, PCBP1, PCBP2, PCMT1, PLEKHM1, PLOD3, POLDIP3, POLR1E, POLR2E, PRDX1, PRPF19, RAB10,
RAB3GAP1, RAB5A, RACGAP1, RAD50, RBM39, RFC2, RFC3, RFC4, RIF1, RPA1, RPL11, RPL27, RPL7, RPLP0, RPS15A, RPS18, RPS3, RPS4X, RPS8, RPSA, RUVBL1, RUVBL2, SF3A1, SF3B2, SFPQ,
SMARCB1, SMARCC2, SMARCE1, SMC2, SNRPE, SPTAN1, SRP9, SYNCRIP, TMPO, TOP2A, TOP2B, TPR, TRIM21, TRIM28, TUBA1C, TUBB, TUBB3, TUBB4B, UBR5, UCKL1, UPRT, VIM, WDR5, XRCC6

Gene list: BL9468 (CLOCK)
